Breast_Blick10_11genes_EMT_down
Homo sapiens, GeneSigDB

Supplementary Table 1b The literature pertaining to EMT in breast cancer was searched and molecules shown empirically to cause EMT or change during EMT were assembled: Down-Regulated Genes

Tissue: Breast
Study organism: Human
Platform: affy_U133Plus2
Source paper: PMID 20521089, SuppTable1b1

Genes (10):
CDH1 CLDN1 CLDN4 CLDN7 JUP KRT18 KRT8 PKP3 SMAD7 TJP1
